Organism: Homo sapiens
Source: Harmonizome dataset TISSUES Curated Tissue Protein Expression Evidence Scores
Set type: tissue
Association: protein-tissue associations by integrating evidence from manual literature curation
Measurement: association by literature curation

Genes (269):
TBC1D16, TMCC1, TNFAIP8, POLR1F, FKBP9, COPZ1, FRK, PSCA, CLEC7A, MAP2K6, AKR1C2, TF, RFK, TGFB1, PARVG, SZT2, ELF5, APOH, LYPD3, SNAPC5, C18orf54, PTGES3, ACE2, FXYD3, PIN4,
TBC1D31, SLC17A4, CLDN1, CUZD1, P3H4, SORBS2, ING3, JCHAIN, SLC35G1, SELENOT, OSTC, GLRX3, HPX, ORM2, ZNF410, SRD5A1, ALG13, CELA3B, PUS7, TMEM138, ELK1, TGDS, ZNF670, ADGRG6, FCHO2,
TIMM8A, ATP1A4, FBP1, SYNCRIP, DEPDC4, NSA2, HSD17B7, MLH1, UPK2, ZNF7, CA2, GPATCH1, IGHG2, UTP11, RDH11, ARF4, ORM1, CFH, LIPT1, IGFBP7, RSL24D1, WSCD2, UPK3A, PDGFRL, VTA1,
VNN1, RNF135, HUS1, CRTC2, ALKBH6, SP100, LDHB, DPY30, GMNN, SNRPA1, MARK3, RGS2, GSTT1, SLC39A1, CALM2, CALM3, ELF3, MPV17L, GHITM, DDX51, HACD3, NSL1, NIPBL, MPHOSPH6, CLEC2B,
IGHA1, CP, IL18, PIGR, FDFT1, AKR1C3, CCKAR, FTL, FABP4, TIMM17A, HOGA1, PLEKHG3, DSC3, B3GNT1, DUT, SNU13, STK32A, PSMA7, DAPK3, GNS, PNPT1, LYRM2, NUP62, ARL1, TMEM87A,
LXN, IGHA2, PPM1B, SERPINC1, PRDX1, CHMP5, CCL2, CTRC, HARS2, EIF4E2, TLE2, ELMO1, DAPP1, AZGP1, VAMP4, LCN2, DRC8, KRR1, GPX2, VAMP3, UBE2W, NDUFS4, UPK1B, NUP42, AGK,
IDI1, U2SURP, SDR42E1, DNAJA3, LGALS3BP, VEGFC, PDCD10, MLF1, TMEM14B, ERCC8, FRYL, NRF1, SPG11, WAC, CCDC90B, DEPDC1, CCNH, CENPK, ANO10, SERPINA3, TMEM14A, ZNF566, MBD5, FGL1, GPR87,
RALGAPA2, PSMB7, NDUFB5, OLA1, SECTM1, PPP6C, GSTP1, EMC2, GCA, ATP5F1C, BLCAP, DPM1, ETV6, EEF1E1, MED7, APOO, SSX4B, SERPINA1, CD40, HECTD1, S100A11, CLN6, THYN1, ACTR6, ZMYM5,
UBE2V2, UQCR10, SESTD1, GGCT, NANOG, GJB3, SDCBP, SSX4, HSH2D, DGUOK, NME5, UQCRB, PSMC6, SLC37A4, MUC5B, PLA2G1B, NFYB, CRP, POLD4, HSD17B11, SPTLC3, NME7, KRT23, CENPL, TMEM183A,
UFC1, CDC73, DYNC2LI1, AASDHPPT, RBM41, TCIM, KRABD5, PLAAT4, PTK6, PSMA4, CEP57L1, AKR1B1, CETN2, GGT1, RNF13, HADHB, P2RX1, GLRX, UBD, SLC7A1, PSMA3, POPDC2, MBIP, STAU2, GMFB,
ANPEP, SH3YL1, MRPL48, MOB4, PMS1, CALM1, CDK7, BCL2L15, ARHGAP21, FCGBP, IMPA1, CLIC3, TGS1, AGA, EMSY, HECTD4, ACOT4, FAS, RSRC1

Gene set: bladder
A membranous sac in animals that serves as the receptacle of a liquid or contains gas. (BRENDA Tissue and Enzyme Source Ontology, BTO_0000123)
